Gene list: p3 part of the ZL core
Species: Mus musculus
Database: Enrichr library Allen Brain Atlas
Set type: genes expressed above or below the brain average in a brain structure
Resource: http://www.brain-map.org/

Up-regulated or higher (301):
Efcab9, Atpaf1, Itgae, Frmpd1, Rab4a, Napepld, En1, Htra4, Ube3d, Ttc12, Fam20c, St3gal4, Rorb, Itgb3, Eml3, C6ORF15, Prss41, Rmi1, Fras1, Zscan21, F2r, Krt31, Gjb3, Sack1e, Slc37a1,
Trdmt1, Kcnip4, Syde2, Nrl, Lef1, Adarb1, Rab31, Wfdc5, Usp44, Fem1c, Flnb, Adarb2, Arhgap6, Clmn, Th, Vsig8, Topbp1, Myadml2, Rab3c, Gbe1, Ctxn2, Coch, Sema4g, Gabra4, Ccdc60,
Pyy, Prr11, Avpi1, Gpr82, Ccdc78, C11ORF94, Kcnj12, Fabp1, Or1n2, Pigv, Prkch, Cdc6, Wnt3a, Themis, Apoa5, Sh3kbp1, Scube2, Dhrs13, Grid2ip, Cenpc1, Sema6a, Or6a2, Pde7b, Nkd1, Kcnc2,
Adamts19, OR7A17, Gdpd5, Rcn1, Rai14, Opn3, Acsl3, Sptlc2, Tmem163, Fhdc1, Top3a, Tfcp2l1, Kcnq3, Gjc1, Myo5a, Frmpd2, C2ORF88, Slc2a13, Selenbp1, Pitx2, Slc10a6, Tm7sf2, St6galnac1, Otp, Chrna4,
Rhou, Enah, Pcdhb3, Atad5, Pinx1, Atg4a, Ddah1, Amotl1, Lancl3, Fgd5, Plcb4, Adra2a, Arhgap24, Gpr12, Tcf7l2, Ptpn3, Zp2, Slc25a37, Camk1d, Pla2r1, Odad4, Wfdc9, Eef2kmt, Tacc3, Oas2,
Kitl, Tecta, Cacnb2, Retreg1, Secisbp2l, Pax6, Myh13, Zfhx3, Shisal1, Ptk6, Tmc3, TAS2R13, Dnaaf19, Rdh14, Hrh3, Oxt, Pcdha1, Extl3, Inpp5j, Lrrc36, Zdhhc14, AIM1, Lbh, Tab3, Sytl4,
Nox4, Bmper, Stard9, Wdr64, Prss27, Pkd2, Plekhg1, Inpp4b, Clec1b, Ubash3b, Iah1, Grk5, Pglyrp1, Sel1l3, Sdf2l1, Ero1b, Il27ra, Gdf11, Sec61g, Gpx3, Ust, Tlr9, Marco, Maob, Ly96,
Fryl, Has2, Ankrd34c, C6ORF201, Fam76b, Raver2, C4ORF47, Slitrk6, Nell1, Ccdc7a, Gabrr1, Oxnad1, Xylt2, Zfp462, Riok2, Bach2, Gpx1, Ppp2r5d, Cit, Samd5, Shc3, Vash2, Lrrn4, Lamp2, Tln2,
Ptprj, Tfap2e, Slc33a2, Nanos1, Fign, Far2, Spag16, Ntng1, Vmo1, Prkcd, Ankle1, Cdh23, Iqck, Arhgef40, Txn1, Shd, Rasl12, Gad2, C9ORF142, Csrp1, Gss, Esrrg, Sat1, Ptpn4, Isl1,
Cldnd2, Dkk2, Plekha8, Prkd1, Fam161a, Hcrt, Mapk15, Wdr86, Lmbr1, Rgs16, Plekha7, Spire2, Rasl11a, Kcna6, Ccdc136, Rora, Vamp3, Creg1, Rab37, Ptpn7, Or5ar1, Vav3, Aebp1, Hycc2, Nr2f1,
Dpt, Zmat4, Cdc42ep2, Ccdc180, Slc22a15, Frmd4a, Inpp5a, Pcdh9, Zfp804a, L1cam, Adcy10, Mmp20, Siglecl1, TP63, Sdc2, Fah, Entrep1, Farp1, Or10v1, Ppp4r4, Socs6, Tnnt1, Ppard, Adgrg1, Epo,
Tpd52l1, Vangl1, Lrat, Ybey, Ramp3, Prss37, LHFP, Ttll8, Abhd12b, Phactr4, Nfe2l3, Lrtm2, Slc45a1, Lrrtm1, Cnksr3, Pmch, Syt9, Sh3d19, Tmem139, Chst8, Adgrf5, Rnase9, Cbln4, SLC35E2B, Irag1,
Cdc25c

Down-regulated or lower (300):
Lhx4, Pigc, Fundc1, Atp6v0a4, Klrb1, Cd79a, Hunk, Glod5, B3gat2, Chst15, Nxn, Ptx4, Or6b1, Fbxo5, Asb5, Slc22a5, Gcnt2, Cflar, C20ORF173, Rpa3, CXORF23, Sfrp1, Zdhhc1, Aadac, Abcg2,
Cln8, Itgbl1, Lyst, Tcea3, Stap2, Ccl2, Lpar5, Cript, Aicda, Rspo2, P3h1, Tdg, Smurf2, Gfus, Eif3k, Atm, Awat1, Rnf144a, Rag2, Nipa2, Heatr6, Degs2, Wscd2, Zdhhc13, Ttc38,
C11ORF84, Ptpmt1, Dhtkd1, Trpc5, ZNF282, Catsper1, Rnf40, Cyb5rl, Dtna, Dhps, Sh3pxd2a, Mmd2, Ephx1, Pigf, Eif1ax, Mrps18c, LGALS9B, Nufip2, Duoxa2, Tagln2, Pex26, Aox1, Mctp1, Trpc6, Zfp296,
Tor3a, Zbtb11, Fetub, Rhbdf2, Oxa1l, Mmp11, Exoc4, Ccr8, Ctf1, Socs3, Thap1, Rnf19b, Trmt6, Ddx19a, Susd3, Dtwd1, Slc6a14, C20ORF196, Cdkl4, Apool, Slain2, Reep6, Rgs14, Glt1d1, Snx4,
Crppa, Maml3, Rassf7, Clec4n, Tmem128, Hps4, Grxcr2, Tmem74, Dlgap2, Ampd1, Mob1b, Me2, Pgr, Hps1, Sgcd, Hspa14, Rhpn1, Slc4a1, Apol8, Polr3g, Smoc2, Gprasp3, Upk1b, COMMD3-BMI1, Glis3,
Taf5, Gbp2, Krt76, Pgd, Layn, Taar2, Snx11, TAS2R7, Snx17, Rras, Msn, Aadacl4, Arhgap17, Tlr8, Zfx, Cop1, Gpsm3, Ddr2, Btbd16, Peli3, Rnps1, Wfikkn1, SLCO1B3, Chmp2b, Slc25a21,
Map4k1, Blzf1, Tmem101, Dennd3, Fignl1, Gabra6, Zfp3, AKR1C3, Il2rb, Phf7, Zfp82, Tmem37, C8ORF58, Scamp4, B3gnt8, Mesp1, Bace2, Pcdhgb1, Btk, Rmnd5b, Lama3, Tmtc3, Shh, Igfbp6, Ift46,
Gcat, Pgm2, Ahsg, Sox5, Slfnl1, Triml1, Gtf2h1, Stx2, Psapl1, Alg1, C2ORF61, C12ORF42, Odad3, Taf1d, Htra3, Krt20, Wdhd1, UGT2B28, Itpr3, Nufip1, Kcng1, Tmem135, Rps6ka2, Mthfd1l, Meox1,
Srsf11, Tsc1, Pycr1, Gtsf1l, Ctdspl, Ctsk, KIAA0101, Rnf139, Kdm2b, Ptpru, Btf3l4, Tram2, Tmco4, Brcc3, Gpr18, Mob3a, Rabl3, Ctsz, Mmp19, C11ORF86, Ppm1d, Ift54, Tpbg, Rc3h1, Tmc1,
Atf3, Mdk, Gpx7, Tmem231, Phf6, Hao2, Emilin3, Gdf9, Ccdc18, Tesk1, Commd2, Fcho2, Gfpt2, Tom1l1, Fastkd5, Zc3h12c, Pop5, Tspyl5, Stx19, Lmnb2, Slc25a24, Xtbd1, Grik4, Pabir2, Pgc,
Barx2, Dpm2, Ltbp2, Ntn3, Pgghg, Hus1, Smad3, Cxcr2, Vps36, Dnd1, Ppp1r14d, Pla2g2c, Mcoln3, Peli2, Greb1l, Zfp467, HIST2H3A, Ptgr1, Atp10b, Abhd5, Krt32, ZNF780B, Cep72, Robo4, Il22ra1,
Lrrc14b, Tmem221, Bmp5, Prrx1, Cdkn1a, Cdc73, Myo5b, C6ORF165, Agrp, B3gnt2, Man1c1, Cenpn, Atad2, Matn1, Lztfl1, Sntb2, Tspo, Dcbld1, Trmt11, Bcl2a1a, Igbp1, Sh2d1a, Gata4, Ctbp2, Naf1
